Gene list: Tonsil-L1-Memory B
Species: Homo sapiens
Database: Enrichr library Azimuth 2023
Set type: marker genes of a cell type
Resource: https://azimuth.hubmapconsortium.org/

Genes (9):
- BHLHE41 (basic helix-loop-helix family member e41)
- CCR6 (C-C motif chemokine receptor 6)
- CLECL1 (C-type lectin like 1)
- FCGR2B (Fc gamma receptor IIb)
- FCRL2 (Fc receptor like 2)
- SP110 (SP110 nuclear body protein)
- SP140 (SP140 nuclear body protein)
- TLR10 (toll like receptor 10)
- TNFRSF13B (TNF receptor superfamily member 13B)
